Organism: Homo sapiens
Source: Enrichr library Rummagene signatures
Set type: gene sets mined from supplementary tables of open-access papers
Resource: https://rummagene.com/

Labelled down (41):
KRTCAP2 PXK MTA2 SLC39A13 DLGAP4 PLPP5 LASP1 MARK2 CCNE1 MAP3K11 PPIA MLLT1 FLNA ZNF880 SLC10A3 SLC37A4 ZDHHC3 RHOA TCF3 MAP4 NECTIN3 ZDHHC20 PHTF2 EPS15 HIP1
PPM1M HSD17B11 NRM MLXIP OAZ1 DAG1 TLNRD1 PPP2R5B PLCXD1 TLN1 FIG4 RPS6KA3 EIF1B CYB561D2 SLAMF7 MACF1

Set: PMC5354678-oncotarget-08-10531-s008.xlsx-Chea Down PIK3Ca Altered T test-Unnamed 9
Study: PMC5354678
